Organism: Caenorhabditis elegans
Source: Gene Ontology annotations
Aspect: molecular function
Evidence codes: IBA biological aspect of ancestor; IDA direct assay; IEA electronic annotation

Genes annotated directly (2):
- slc-30A5 (Proton-coupled zinc antiporter SLC30A5): enables, IEA; IBA
- zipt-7.1: enables, IDA PMID:29879108; IBA

Genes annotated directly: enables, IBA (15):
cdf-1 zipt-16 cdf-2 zipt-2.4 zipt-3 zipt-15 ttm-1 zipt-1 zipt-7.2 zipt-11 zipt-17 zipt-2.2 zipt-13 zipt-2.1 zipt-2.3

GO term: zinc ion transmembrane transporter activity
Enables the transfer of zinc (Zn) ions from one side of a membrane to the other.
Identifier: GO:0005385
Parent terms: is a transition metal ion transmembrane transporter activity
